ZFP2 (ZFP2 zinc finger protein)
Homo sapiens, ChEA3 tissue library, colon

Content: genes co-expressed with the factor in samples of this tissue

Co-expressed genes (300):
RP11-274J15.2, RPL7P45, GS1-531I17.3, RPL23AP86, RPL17P41, RP11-544A12.5, RPL21P121, RP11-3D23.1, SEPTIN7P7, GU182352.1, RPS7P5, OR1N2, RPL31P33, RP11-732A19.1, CYCSP11, CTD-2102P23.1, RP5-964H19.2, AC007899.3, RP11-56O18.1, RP11-629B11.4, RP11-134L4.2, RPS26P6, TMEM256P2, PRG3, PYHIN5P,
HSPD1P6, RP11-423E7.1, RPS24P18, IGHVII-74-1, TPM4P1, RP11-183K14.1, B4GALNT2P1, RP11-3B12.4, RP11-131J4.12, VN1R93P, MRPS15P1, RP11-1E11.2, PLCZ1, RP11-1084J3.1, SPATA4, RP11-115M14.1, FABP5P6, CYCSP5, KLRF2, AL356289.1, CTD-2015H6.2, SCGB1D5P, EEF1B2P5, PAX1, PSMC1P12,
RP11-247I13.6, KRT18P50, RP11-299H22.3, RP11-401N16.2, CPNE6, RP11-526K21.2, RP11-415H23.4, RP11-164A6.1, AHCYP5, RP11-1003J3.1, UBQLNL, RP11-492C2.1, CFTRP1, ISCUP1, RP11-436P7.1, RP11-82O2.2, CTC-661I16.2, OR4C10P, RP11-372E1.7, RP11-430A19.2, RP11-318G8.2, RP11-674E16.1, CTD-2014N11.2, RP11-361F19.1, RP11-795A2.2,
ELL2P2, FRG2B, RP11-235G24.2, NLRP9P1, RP11-640N20.9, RP11-402D21.3, RPSAP65, RP1-39G22.4, MTND4P29, HAUS6P2, TRIM49D1, RP11-232D9.1, ELOCP23, USP9YP5, RP11-14J7.1, MTCO3P30, OR51C4P, AC004941.5, RBMY2AP, UBE2V1P11, OR6C72P, SOST, TRMT112P4, CDY5P, CDY9P,
AC006335.2, RP11-168P6.2, ZNF736P10Y, CTB-147N14.7, OR5M4P, GSTA12P, RAP1BP3, AC092570.3, RP11-598O12.1, PRDX3P3, RPL17P3, RP3-364H10.1, OR7E24, AP1S2P1, SPINT3, RPL23AP62, RP11-87N24.1, RP11-628J14.1, FAM106A, ATP5PFP1, IFITM8P, RP11-468N14.1, SMPD4P2, RBMY2CP, RBMY2DP,
FAM197Y4, AP000275.64, OR7E21P, MTATP6P30, KRTAP1-1, RP11-163O19.10, RP11-195C7.3, RP11-60C6.3, OR10G9, C11orf40, VN1R74P, MTND4LP18, SUMO2P7, KRT8P27, ATP5MC1P8, RPS3AP41, OR51N1P, PROP1, EEF1A1P37, PRR27, RP11-174C7.1, RP11-287J9.1, RP11-301A5.2, GOLGA6L16P, KCTD9P4,
DNAJC19P7, CYP2C44, AC011155.1, MIX23P5, RP11-428P16.3, GPR32, CSN1S2AP, ZDHHC20P4, RP3-412A9.12, AC018892.8, DUXAP3, RP1-272E8.1, TTLL8, TPMTP4, RP11-151H2.1, RPL7P52, APOOP3, CYP4F9P, OR6N2, OR2J4P, RP11-696L21.2, MTND4LP26, MTCO1P17, RP13-643D4.1, CTD-2014N11.1,
RP11-252C24.2, AP000445.2, SLC26A5, HMGB3P5, AC009237.4, RP11-420B22.2, ZNF732, KB-1562D12.2, MTND1P18, PSPN, RP11-417J1.3, OR4A1P, HNRNPA3P16, AC093106.6, AC072061.2, RP11-702C7.2, RP11-409K15.1, UCP1, TBCAP2, KRT43P, GTF2IP8, SLC35G5, SETP21, TRIM51HP, TAB3P1,
RP11-449H3.2, RP11-588F10.1, CCER1, ANKRD26P3, PRAMEF25, IGKV2-19, RP11-475E11.2, ARPP21, MAP1LC3BP1, RP11-831F12.4, BNIP3P34, CRIPTOP4, RP11-719K4.7, RBMY2WP, RP11-7F18.1, MRPS10P2, RP11-25D10.2, RBMY2BP, ANKRD26P2, RP11-18O11.1, CTD-2192J16.20, RP11-1029F8.1, AC097713.5, RBMY2XP, PAICSP3,
PDLIM1P1, AC109344.1, ECT2L, PHKBP2, LARP7P4, CES1P2, CTB-16J4.1, KERA, SMARCE1P5, RP13-644M16.3, TECTB, FAM8A3P, HMGB1P30, RP11-697N18.2, CTD-2014N11.3, TRGVB, RPL5P5, ALG1L15P, MEI4, ZNF433, RP11-302I18.1, RP11-269M20.2, LMOD3, TERF1P5, RP11-84O12.3,
USP9YP29, RP11-508N22.6, RP11-313M3.1, RP11-162O14.1, RP11-162O14.2, LEUTX, LETM2, TOPORSLP, RNF168, RP11-178A10.3, RP4-673D20.6, AC068287.1, SPDYE19P, AC097523.1, RP11-1042B17.2, TPT1P3, SKP1P3, FDPSP5, NR6A1, RP11-402G3.4, RPL21P129, CR848007.5, RP4-675G8.3, OR56A1, ASB15,
TRPC7, AC004158.1, MXRA5Y, ANKRD62P1, ZNF136, RS1, RP11-195C7.2, RP11-319C21.1, GABRG3, CAMK2A, C4orf51, TRIM50, CFAP299, RP11-25I15.1, UGT2B25P, PEBP1P3, RP11-451G4.2, RPL32P28, RP11-217O12.1, CTC-461H2.3, IGKV2D-19, RBMX2P2, RP1-179N16.3, MEMO1P5, UBE2V1P5
